GO term: apoptotic DNA fragmentation
Species: Xenopus laevis
Database: Gene Ontology annotations
Description: The cleavage of DNA during apoptosis, which usually occurs in two stages: cleavage into fragments of about 50 kbp followed by cleavage between nucleosomes to yield 200 bp fragments.
Identifier: GO:0006309
Synonyms: DNA catabolic process during apoptosis; DNA catabolism during apoptosis; DNA fragmentation involved in apoptotic nuclear change; endonucleolytic DNA catabolic process involved in apoptosis
Parent terms: is a DNA catabolic process; part of apoptotic nuclear changes
Aspect: biological process
Evidence codes: IEA electronic annotation

Genes annotated directly (1):
- dffb.S (DNA fragmentation factor, 40kDa, beta polypeptide (caspase-activated DNase) S homeolog): acts upstream of or within, IEA
